hydroxymethylglutaryl-CoA reductase (NADPH) activity
Danio rerio, Gene Ontology annotations

Catalysis of the reaction: (R)-mevalonate + CoA + 2 NADP+ = (S)-3-hydroxy-3-methylglutaryl-CoA + 2 H+ + 2 NADPH.

Identifier: GO:0004420
Parent terms: is a oxidoreductase activity, acting on the CH-OH group of donors, NAD or NADP as acceptor
Aspect: molecular function
Evidence codes: IEA electronic annotation

Genes annotated directly (2):
- hmgcra (3-hydroxy-3-methylglutaryl-CoA reductase a): enables, IEA
- hmgcrb (3-hydroxy-3-methylglutaryl-CoA reductase b): enables, IEA
